Compound: ML100
Species: Homo sapiens
Database: Probes & Drugs

Targets (7):
- HTT (huntingtin): biochemical pActivity 5.45
- TNFSF10 (TNF superfamily member 10): cellular pActivity 5.86
- LMNA (lamin A/C): biochemical pActivity 5.25
- CYP2C19 (cytochrome P450 family 2 subfamily C member 19): biochemical pActivity 6.4
- RORC (RAR related orphan receptor C): biochemical pActivity 5.6
- PTBP1 (polypyrimidine tract binding protein 1): biochemical pActivity 4.5
- CYP1A2 (cytochrome P450 family 1 subfamily A member 2): biochemical pActivity 5.85
